Organism: Homo sapiens
Source: Gene Ontology annotations
Aspect: biological process
Evidence codes: IBA biological aspect of ancestor; IDA direct assay; IEA electronic annotation; IMP mutant phenotype; ISS sequence or structural similarity

Genes annotated directly (10):
- TRAM2 (translocation associated membrane protein 2): involved in, IEA
- TRAM1 (translocation associated membrane protein 1): involved in, IEA
- SEC61G (SEC61 translocon subunit gamma): involved in, IDA PMID:40669140
- SEC61A1 (SEC61 translocon subunit alpha 1): involved in, IDA PMID:40669140; IBA
- ZFAND2B (zinc finger AN1-type containing 2B): acts upstream of or within, IMP PMID:24160817
- SRP14 (signal recognition particle 14): involved in, IBA
- SEC61B (SEC61 translocon subunit beta): involved in, IDA PMID:40669140; IBA
- SRP54 (signal recognition particle 54): involved in, ISS; IBA
- SEC61A2 (SEC61 translocon subunit alpha 2): involved in, IBA
- TRAM1L1 (translocation associated membrane protein 1 like 1): involved in, IEA

Complexes and other annotated entities (1):
- SEC61 protein-conducting channel complex, SEC1A1 variant: involved in, IDA PMID:40669140

GO term: SRP-dependent cotranslational protein targeting to membrane, translocation
The process during cotranslational membrane targeting wherein proteins move across a membrane. SRP and its receptor initiate the transfer of the nascent chain across the endoplasmic reticulum (ER) membrane; they then dissociate from the chain, which is transferred to a set of transmembrane proteins, collectively called the translocon. Once the nascent chain translocon complex is assembled, the elongating chain passes directly from the large ribosomal subunit into the centers of the translocon, a protein-lined channel within the membrane. The growing chain is never exposed to the cytosol and does not fold until it reaches the ER lumen.
Identifier: GO:0006616
Synonyms: SRP-dependent cotranslational membrane targeting, translocation; SRP-dependent cotranslational protein-membrane targeting, translocation; translocation during SRP-dependent cotranslational protein targeting to membrane
Parent terms: is a intracellular protein transmembrane transport; part of SRP-dependent cotranslational protein targeting to membrane
